peroxiredoxin activity
Danio rerio, Gene Ontology annotations

Catalysis of the reaction: [protein]-dithol + ROOH = [protein]-disulfide + H2O + ROH.

Identifier: GO:0051920
Synonyms: PRDX activity; Prx activity
Parent terms: is a peroxidase activity
Child terms with annotated genes: thioredoxin-dependent peroxiredoxin activity (1)
Aspect: molecular function
Evidence codes: IEA electronic annotation

Genes annotated directly (1):
- prdx1 (peroxiredoxin 1): enables, IEA
